Abnormal Sinus Arrhythmia MP:0004122
Mus musculus, Enrichr library MGI Mammalian Phenotype Level 4 2024

Set type: genes associated with a phenotype
Resource: http://www.informatics.jax.org/

Genes (37):
Acy1, Akap10, Ap4e1, Atn1, Atp6v1d, Cacna1d, Casq2, Chd2, Cog7, Cox6b1, Dnajc21, Drc7, Egln3, Enpp1, Foxj3, Gatm, Gpc2, Impact, Klk10, Lama4, Mir1a-1, Orai1, Pla2g5, Rptor, Scarb1,
Scarb2, Sirt1, Slc29a1, Stk36, Tbx3, Tbx5, Tmtc3, Tuba8, Ucp1, Vax1, VNN3P, Ywhaz
